Organism: Canis lupus familiaris
Source: Gene Ontology annotations
Aspect: molecular function
Evidence codes: IEA electronic annotation

Genes annotated directly (1):
- MFSD2A (MFSD2 lysolipid transporter A, lysophospholipid): enables, IEA

GO term: lysophospholipid:sodium symporter activity
Enables the directed movement of lysophospholipids from one side of a membrane to the other. A lysophospholipid is a phospholipid that lacks one of its fatty acyl chains; it is an intermediate formed during digestion of dietary and biliary phospholipids.
Identifier: GO:0051978
Parent terms: is a solute:sodium symporter activity; is a organophosphate ester transmembrane transporter activity; is a lipid transmembrane transporter activity; is a carbohydrate derivative transmembrane transporter activity
